GO term: transaldolase activity
Species: Rattus norvegicus
Database: Gene Ontology annotations
Description: Catalysis of the reaction: sedoheptulose 7-phosphate + D-glyceraldehyde 3-phosphate = D-erythrose 4-phosphate + D-fructose 6-phosphate.
Identifier: GO:0004801
Synonyms: sedoheptulose-7-phosphate:D-glyceraldehyde-3-phosphate glyceronetransferase activity
Parent terms: is a transketolase or transaldolase activity
Aspect: molecular function
Evidence codes: IBA biological aspect of ancestor; IDA direct assay; IEA electronic annotation; ISO sequence orthology; ISS sequence or structural similarity

Genes annotated directly (1):
- Taldo1 (transaldolase 1): enables, IDA PMID:2843500; IDA PMID:8477719; IEA; ISS; 2 more
